Gene set: barrel-shaped chest
Species: Homo sapiens
Database: Harmonizome dataset HPO Gene-Disease Associations
Description: A rounded, bulging chest that resembles the shape of a barrel. That is, there is an increased anteroposterior diameter and usually some degree of kyphosis. (Human Phenotype Ontology, HP_0001552)
Link: http://compbio.charite.de/hpoweb/showterm?id=HP:0001552
Set type: phenotype
Association: gene-phenotype associations by mapping disease genes to disease phenotypes
Measurement: association by data aggregation

Genes (16):
ACAN, CHST3, CILK1, COL2A1, DYM, EIF2AK3, FUCA1, HRAS, LBR, LRP5, P3H1, RAB33B, TRAPPC2, TRIP11, TRPV4, WNT7A
